Organism: Mus musculus
Source: Enrichr library MGI Mammalian Phenotype Level 4 2024
Set type: genes associated with a phenotype
Resource: http://www.informatics.jax.org/

Genes (29):
Adam17, CCL13, Cd300a, Cd44, Clec4d, Ccr4, Dusp4, Rgs16, Gfi1, Gpr34, Grem2, Grn, Havcr1, Hdac11, Ifng, Il13ra2, Marchf7, Mefv, Mgat5, Mir155, Nfil3, Nfkb2, Pink1, Prf1, Retnlb,
Spp1, Lat2, Tfpi2, Tnfrsf21

Set: Increased Interleukin-10 Secretion MP:0008660
